Set: 1-alkyl-2-acetylglycerophosphocholine esterase activity
Species: Homo sapiens
Database: Harmonizome dataset GO Molecular Function Annotations 2025
Description: Catalysis of the reaction: 2-acetyl-1-alkyl-sn-glycero-3-phosphocholine + H2O = 1-alkyl-sn-glycero-3-phosphocholine + acetate. (Gene Ontology, GO_0003847)
Link: http://amigo.geneontology.org/amigo/term/GO:0003847
Set type: molecular function
Association: gene-molecular function associations from curated gene annotations
Measurement: association by literature curation

Genes (7):
- PAFAH2 (platelet activating factor acetylhydrolase 2)
- LCAT (lecithin-cholesterol acyltransferase)
- PLA2G7 (phospholipase A2 group VII)
- PAFAH1B3 (platelet activating factor acetylhydrolase 1b catalytic subunit 3)
- PAFAH1B2 (platelet activating factor acetylhydrolase 1b catalytic subunit 2)
- PLA2G6 (phospholipase A2 group VI)
- PLA2G10 (phospholipase A2 group X)
